Streptococcus pneumoniae 70585: curated Gene Ontology annotations
Source: UniProt-GOA
Evidence codes: ISS sequence or structural similarity

glycerol metabolic process (biological process, GO:0006071)
- glpK (Glycerol kinase): involved in, ISS

glycerol kinase activity (molecular function, GO:0004370)
- glpK: enables, ISS
